CHOP-ATF4 complex
Sus scrofa, Gene Ontology annotations

A heterodimeric transcription factor complex that is composed of CHOP (C/EBP homology protein, GADD153) and ATF4 (activating transcription factor 4, also known as cAMP response element binding protein-2/CREB-2) subunits.

Identifier: GO:1990617
Synonyms: ATF4-CHOP heterodimer; CHOP-ATF4 heterodimer; CHOP-CREB-2 complex; CHOP/ATF4 complex; GADD153-ATF4 complex
Parent terms: is a RNA polymerase II transcription regulator complex
Aspect: cellular component
Evidence codes: IEA electronic annotation

Genes annotated directly (1):
- ATF4 (activating transcription factor 4): part of, IEA
